Disease: tonsil squamous cell carcinoma
Species: Homo sapiens
Database: Rat Genome Database disease ontology annotations
Description: A tonsil cancer that has material basis in squamous cells.
Identifier: DOID:0050920
Synonyms: tonsillar squamous cell carcinoma
Parent terms: is a pharynx squamous cell carcinoma; is a tonsil cancer
Child terms with annotated genes: adenoid squamous cell carcinoma (1)
Evidence codes: IEP expression pattern

Genes annotated directly (1):
- FGFR3 (fibroblast growth factor receptor 3): severity, IEP PMID:30061236

Further genes annotated to more specific terms (1):
HNF1A
